Organism: Homo sapiens
Source: Harmonizome dataset HMDB Metabolites of Enzymes
Set type: metabolite
Association: protein-metabolite associations by manual literature curation
Measurement: association by literature curation

Genes (77):
- PLD2 (phospholipase D2)
- ATP8B1 (ATPase phospholipid transporting 8B1)
- SGMS2 (sphingomyelin synthase 2)
- PEBP4 (phosphatidylethanolamine binding protein 4)
- PLD6 (phospholipase D family member 6)
- SGMS1 (sphingomyelin synthase 1)
- ARFGAP1 (ARF GTPase activating protein 1)
- PLTP (phospholipid transfer protein)
- PLSCR4 (phospholipid scramblase 4)
- LPCAT2 (lysophosphatidylcholine acyltransferase 2)
- ABCB4 (ATP binding cassette subfamily B member 4)
- PLA2G4D (phospholipase A2 group IVD)
- PLB1 (phospholipase B1)
- PEBP1 (phosphatidylethanolamine binding protein 1)
- LYPLA1 (lysophospholipase 1)
- PLA2G12A (phospholipase A2 group XIIA)
- PLD4 (phospholipase D family member 4)
- CHKA (choline kinase alpha)
- ATP11B (ATPase phospholipid transporting 11B (putative))
- ATP10A (ATPase phospholipid transporting 10A (putative))
- PCYT1B (phosphate cytidylyltransferase 1B, choline)
- PITPNM3 (PITPNM family member 3)
- PLD1 (phospholipase D1)
- CLC (Charcot-Leyden crystal galectin)
- PLA2G2D (phospholipase A2 group IID)
- SCGB1A1 (secretoglobin family 1A member 1)
- PITPNM2 (phosphatidylinositol transfer protein membrane associated 2)
- ATP8B3 (ATPase phospholipid transporting 8B3)
- PLA2G15 (phospholipase A2 group XV)
- PLA2G4E (phospholipase A2 group IVE)
- CHPT1 (choline phosphotransferase 1)
- PLCD3 (phospholipase C delta 3)
- PLD3 (phospholipase D family member 3)
- PITPNA (phosphatidylinositol transfer protein alpha)
- PLA2G3 (phospholipase A2 group III)
- PLA2G6 (phospholipase A2 group VI)
- PLA2G2A (phospholipase A2 group IIA)
- PLA2G2E (phospholipase A2 group IIE)
- PLA2G2C (phospholipase A2 group IIC)
- PLSCR5 (phospholipid scramblase family member 5)
- ATP8B4 (ATPase phospholipid transporting 8B4 (putative))
- ATP8A2 (ATPase phospholipid transporting 8A2)
- ATP10D (ATPase phospholipid transporting 10D (putative))
- LCAT (lecithin-cholesterol acyltransferase)
- LRAT (lecithin retinol acyltransferase)
- ATP9A (ATPase phospholipid transporting 9A)
- PLA2G5 (phospholipase A2 group V)
- PITPNM1 (phosphatidylinositol transfer protein membrane associated 1)
- PLSCR1 (phospholipid scramblase 1)
- APOA5 (apolipoprotein A5)
- LPCAT1 (lysophosphatidylcholine acyltransferase 1)
- ATP8B2 (ATPase phospholipid transporting 8B2)
- BDH1 (3-hydroxybutyrate dehydrogenase 1)
- PLA2G12B (phospholipase A2 group XIIB)
- CEPT1 (choline/ethanolamine phosphotransferase 1)
- PLA2G4C (phospholipase A2 group IVC)
- PLA2G4F (phospholipase A2 group IVF)
- ATP10B (ATPase phospholipid transporting 10B (putative))
- PLA2G1B (phospholipase A2 group IB)
- PCTP (phosphatidylcholine transfer protein)
- PCYT1A (phosphate cytidylyltransferase 1A, choline)
- PLSCR2 (phospholipid scramblase 2)
- PLA2G2F (phospholipase A2 group IIF)
- ATP11A (ATPase phospholipid transporting 11A)
- PLA2G4A (phospholipase A2 group IVA)
- ATP11C (ATPase phospholipid transporting 11C (ATP11C blood group))
- PTDSS1 (phosphatidylserine synthase 1)
- PNPLA6 (patatin like domain 6, lysophospholipase)
- PEMT (phosphatidylethanolamine N-methyltransferase)
- PITPNB (phosphatidylinositol transfer protein beta)
- PLSCR3 (phospholipid scramblase 3)
- MOGAT2 (monoacylglycerol O-acyltransferase 2)
- LYPLA2 (lysophospholipase 2)
- PLA2G4B (phospholipase A2 group IVB)
- ATP8A1 (ATPase phospholipid transporting 8A1)
- PLA2G10 (phospholipase A2 group X)
- LPCAT3 (lysophosphatidylcholine acyltransferase 3)

Gene set: PC(20:0/20:1(11Z))
Link: http://www.hmdb.ca/metabolites/HMDB08275
